Disease: hyperphosphatasia with impaired intellectual development syndrome 6
Species: Rattus norvegicus
Database: Alliance of Genome Resources disease annotations
Description: A hyperphosphatasia with impaired intellectual development syndrome that has material basis in homozygous mutation in the PIGY gene on chromosome 4q22.
Identifier: DOID:0070437
Synonyms: GLYCOSYLPHOSPHATIDYLINOSITOL BIOSYNTHESIS DEFECT 12; glycosylphosphatidylinositol biosynthesis defect 40; GPIBD12; GPIBD40; HPMRS6; HYPERPHOSPHATASIA WITH INTELLECTUAL DISABILITY SYNDROME 6
Parent terms: is a hyperphosphatasia with impaired intellectual development syndrome
Evidence codes: IEA electronic annotation

Associated genes (1):
- Pigy (phosphatidylinositol glycan anchor biosynthesis, class Y): implicated via orthology, IEA based on PIGY (Hsa)
